Organism: Candida parapsilosis CDC317
Source: Gene Ontology annotations
Aspect: biological process
Evidence codes: IMP mutant phenotype

Genes annotated directly (5):
- EFG1 (KilA-N domain-containing central transcriptional regulator EFG1): acts upstream of or within, IMP PMID:23895281
- OLE1 (stearoyl-CoA 9-desaturase): acts upstream of or within, IMP PMID:20974817
- ATC1 (alpha,alpha-trehalase): acts upstream of or within, IMP PMID:24922533
- FAS2 (trifunctional fatty acid synthase subunit): acts upstream of or within, IMP PMID:20027295
- OCH1 (Och1p): acts upstream of or within, IMP PMID:27014229

Further genes annotated to more specific terms (2):
LIP1, LIP2

GO term: biological process involved in interspecies interaction between organisms
Any process evolved to enable an interaction with an organism of a different species.
Identifier: GO:0044419
Synonyms: interaction with another species; interspecies interaction; interspecies interaction between organisms; interspecies interaction with other organisms
Parent terms: is a biological_process
Child terms with annotated genes: modulation of process of another organism (2); biological process involved in symbiotic interaction (2)
